bile duct carcinoma
Drosophila melanogaster, Alliance of Genome Resources disease annotations

A bile duct cancer that has material basis in abnormally proliferating cells derives from epithelial cells.

Identifier: DOID:4897
Parent terms: is a carcinoma; is a bile duct cancer
Child terms with annotated genes: bile duct adenocarcinoma (68)
Evidence codes: IEA electronic annotation

Associated genes (2):
- JhI-21 (Juvenile hormone Inducible-21): marker via orthology, IEA based on SLC7A5 (Hsa)
- mnd (minidiscs): marker via orthology, IEA based on SLC7A5 (Hsa)

Further genes annotated to more specific terms (66):
agt, AnxB10, Apc, Apc2, Asph, Atg101, Atg6, caly, CanA-14F, CG17239, CG30016, CG31954, CG7560, CG7768, CG8299, Ctf4, Cyp1, Cyt-c-d, Cyt-c-p, D, E(z), emb, Fas2, FoxP, Galphas,
HDAC6, Hml, Hsp83, Idh, Lpt, LRP1, lz, Med, MRP, Muc11A, Muc12Ea, N, Ndae1, Nos, Octbeta2R, Octbeta3R, Ogg1, osa, Osbp, pnr, polybromo, Pp2B-14D, Pten, Pvr, Rac1,
Rac2, Raf, Ras85D, RASSF8, run, RunxA, RunxB, Ser12, sn, Sox15, Try29F, Tsp, Ugt302K1, Ugt35C1, Ugt49B2, Wnt4
